GO term: natriuretic peptide receptor activity
Species: Mus musculus
Database: Gene Ontology annotations
Description: Combining with a natriuretic peptide and transmitting the signal to initiate a change in cell activity.
Identifier: GO:0016941
Parent terms: is a peptide receptor activity
Aspect: molecular function
Evidence codes: IBA biological aspect of ancestor; IDA direct assay; IEA electronic annotation; ISO sequence orthology; ISS sequence or structural similarity

Genes annotated directly (4):
- Npr2 (natriuretic peptide receptor 2): enables, IDA PMID:14514678; IBA; IEA; ISO
- Npr3 (natriuretic peptide receptor 3): enables, ISS; IBA; ISO
- Gucy2d (guanylate cyclase 2d): enables, ISO
- Npr1 (natriuretic peptide receptor 1): enables, ISS; IEA; ISO
